# MERRF syndrome

Organism: Homo sapiens
Source: GenCC gene-disease validity submissions

Genes (7):
- MT-ND5 (mitochondrially encoded NADH dehydrogenase 5): supportive (mitochondrial, Orphanet)
- MT-TF (mitochondrially encoded tRNA phenylalanine): supportive (mitochondrial, Orphanet) PMID:15184630
- MT-TH (mitochondrially encoded tRNA histidine): supportive (mitochondrial, Orphanet) PMID:14967777
- MT-TK (mitochondrially encoded tRNA lysine): supportive (mitochondrial, Orphanet) PMID:20301693
- MT-TL1 (mitochondrially encoded tRNA leucine 1 (UUA/G)): supportive (mitochondrial, Orphanet) PMID:8254046
- MT-TP (mitochondrially encoded tRNA proline): supportive (mitochondrial, Orphanet) PMID:19273760 PMID:27816331; definitive (mitochondrial, G2P)
- MT-TS1 (mitochondrially encoded tRNA serine 1 (UCN)): supportive (mitochondrial, Orphanet) PMID:7669057

Identifier: MONDO:0010790
